CEBPD (CCAAT enhancer binding protein delta)
Homo sapiens, ChEA3 tissue library, brain

Content: genes co-expressed with the factor in samples of this tissue

Co-expressed genes (300):
ZFP36, LAPTM5, CD74, C1QB, TRIM47, C1QA, C1QC, HLA-E, FCGR3A, APOE, C3, SERPINA3, PARVG, CD14, JUNB, TSC22D4, HCLS1, HLA-DRB1, C1R, RHOB, CD81, GADD45B, HLA-C, GBP2, CTSD,
SLCO2B1, MAOB, CST3, TREML1, CSF1R, HLA-A, FCGBP, CLU, AGT, GSN, ITM2C, TYROBP, DPP7, VSIR, TREM2, CD53, AEBP1, RGS1, FAM20C, GFAP, MT2A, APLNR, CYBA, CTSZ, ITPKB,
TMBIM1, NUCB1, AQP1, GDF1, EPHX1, ALOX5AP, NDRG1, VWF, HLA-B, PLAAT4, TPP1, HTRA1, IGFBP7, CSRP1, MT3, PCDHGC3, MLC1, CERS1, GAS2L1, TNS2, ARHGAP4, SEC14L2, SPI1, DEPP1, LTBP3,
HLA-DPA1, CRYAB, C1S, APBB1IP, APLN, BSG, GALNT15, ANGPTL4, FCGRT, ZCCHC24, HLA-DRA, HSPB8, PIK3R5, APOC4-APOC2, CHI3L1, CHI3L2, TNFSF12, RAMP1, COL16A1, S100A9, CCR1, C4A, EFEMP2, ACADVL, SQSTM1,
APOC2, GPR37L1, FAM107A, CTSB, CLPTM1, GRINA, MT1M, NFIX, ENG, ADORA3, ENTPD2, ABI3, RASD1, SASH3, MTSS2, CD300A, TMIGD3, AHCYL1, SHISA4, PTGDS, ARHGDIA, PARP10, ITGAM, ITGB4, BHLHE40,
CSPG4, ARHGDIB, NACC2, GATM, C4B, SMOX, TFE3, B2M, HSPB1, RGCC, FLOT1, AIF1, ZNF358, FCGR1A, LAMP1, PBXIP1, PER1, PNPLA6, SH3TC1, MICALL2, TMT1A, IBSP, SNTA1, S100B, CDC42EP1,
BCL6, PLXNB3, RAB5C, MT1E, FMOD, PMP2, TMEM259, LMO2, SRGN, MLF2, APOD, CD86, TNFRSF14, BCAN, MS4A14, PEA15, C1QTNF1, FKBP8, SGK1, ITM2B, SPP1, SUN2, PLEKHB1, USF2, ITGB2,
NFIC, ARAP1, HLA-DMB, COPZ2, IL10RA, LGALS3, VEGFA, GUK1, CEBPA, CENPB, PCDHGB2, MAP4, SCARA3, EML3, CAPNS1, NPDC1, CYBB, OGFR, HLA-DPB1, LRP10, ROM1, FXYD1, FURIN, C3AR1, ARHGEF1,
CTSH, CTSF, PSAP, CHPF, ATP1B2, ACSL5, AC007325.2, IFI30, ADAM15, TIMP2, NHERF2, SPATA20, INTS1, CLIP2, ENTREP1, SSH3, CXCR1, EPAS1, PADI2, WBP2, PFKFB3, CHADL, PDK4, ADORA1, TMEM54,
RAMP3, HMOX1, APOC1, CASP1, GNA15, YPEL3, INF2, ABHD8, IZUMO4, GIPC1, KLF2, LRRC32, PLEC, SELENOP, NBL1, MT-ND3, HLA-DRB4, S100A8, BAALC, F3, GPX1, RHOC, ZYX, PCSK1N, CCND3,
PAQR6, OLFM2, PLXND1, NAMPT, GPAA1, CTSO, LGALS9, GPRC5B, ZBTB47, NDRG2, COPE, ANAPC2, ITPK1, IRF2BP1, MAFK, BHLHE41, RAB3IL1, SIRT2, BTBD2, CAPG, TSC22D3, ATP6AP1, ALDH1L1, PLVAP, TICAM1,
IDUA, SERPINB6, NCF4, BCL2A1, SCAF1, TNS1, KCNJ10, PRKCSH, FGR, C1QTNF5, COL5A3, PNPLA2, PSMB8, FASTK, KIF1C, GPC1, RAB1B, GRN, ALDH4A1, DTNA, CTDSP1, OLIG1, YKT6, TNFSF13, SERPINA1
